# Staphylococcus aureus infection pathway

Organism: Rattus norvegicus
Source: Rat Genome Database Pathway Ontology annotations
Evidence codes: IEA electronic annotation

Staphylococcus aureus, a Gram-positive bacteria of which there are many species, usually colonizes the skin and mucous membranes of humans and other organisms and are mostly harmless. However, they can also cause a range of infections of which some can be extremely severe.

Genes annotated directly: IEA from KEGG (46):
C1qa, C1qb, C1qc, C1r, C1s, C2, C3, C3ar1, C4b, C5, C5ar1, Cfb, Cfd, Cfh, Cfi, Dsg1, Fcar, Fcgr1a, Fcgr2a, Fcgr2b, Fcgr3a, Fgg, Fpr1, Icam1, Il10,
Itgal, Itgam, Itgb2, Krt10, Masp1, Masp2, Mbl1, Mbl2, Plg, Ptafr, RT1-Ba, RT1-Bb, RT1-Da, RT1-Db1, RT1-DMa, RT1-DMb, RT1-DOa, RT1-DOb, RT1-Ha, Selp, Selplg

Identifier: PW:0001045
Parent terms: is a infectious disease pathway
